LPA(0:0/18:1(9Z))
Homo sapiens, Harmonizome dataset HMDB Metabolites of Enzymes

Link: http://www.hmdb.ca/metabolites/HMDB07851
Set type: metabolite
Association: protein-metabolite associations by manual literature curation
Measurement: association by literature curation

Genes (41):
ACP6, AGK, AGPAT1, AGPAT2, AGPAT3, AGPAT4, AGPAT5, CDS1, CDS2, DGKA, DGKB, DGKD, DGKE, DGKH, DGKI, DGKQ, DGKZ, ENPP2, GPAT3, GPAT4, GPLD1, LCLAT1, LIPH, LIPI, LPAR1,
LPAR2, LPAR3, LPAR4, LPAR5, LPAR6, LPCAT1, LPCAT2, LPCAT4, LPGAT1, PLD2, PLPP1, PLPP2, PLPP3, PLPPR4, PTK2, PTK2B
